# 1,8,9-Trihydroxyanthracene CTD 00005413

Organism: Homo sapiens
Source: Enrichr library DSigDB
Set type: genes related to a drug: targets, kinase assay hits, perturbation signatures and literature links
Resource: http://tanlab.ucdenver.edu/DSigDB/DSigDBv1.0/

Genes (19):
- APOBEC3G (apolipoprotein B mRNA editing enzyme catalytic subunit 3G)
- BAZ2B (bromodomain adjacent to zinc finger domain 2B)
- BCL2L1 (BCL2 like 1)
- CACNA1B (calcium voltage-gated channel subunit alpha1 B)
- CAT (catalase)
- CSF2 (colony stimulating factor 2)
- CXCL8 (C-X-C motif chemokine ligand 8)
- DNMT1 (DNA methyltransferase 1)
- GSTP1 (glutathione S-transferase pi 1)
- IL6 (interleukin 6)
- MCL1 (MCL1 apoptosis regulator, BCL2 family member)
- MPI (mannose phosphate isomerase)
- PPP1CA (protein phosphatase 1 catalytic subunit alpha)
- TNF (tumor necrosis factor)
- UGT1A10 (UDP glucuronosyltransferase family 1 member A10)
- UGT1A3 (UDP glucuronosyltransferase family 1 member A3)
- UGT1A7 (UDP glucuronosyltransferase family 1 member A7)
- UGT1A8 (UDP glucuronosyltransferase family 1 member A8)
- VCP (valosin containing protein)
